# positive regulation of terrequinone A biosynthetic process

Organism: Aspergillus nidulans FGSC A4
Source: Gene Ontology annotations
Aspect: biological process
Evidence codes: IMP mutant phenotype

Any process that activates or increases the frequency, rate or extent of terrequinone A biosynthetic process.

Genes annotated directly (1):
- ANIA_08741 (protein mtfA): acts upstream of or within, IMP PMID:24066102

Identifier: GO:1900854
Synonyms: up regulation of terrequinone A biosynthetic process; up-regulation of terrequinone A biosynthetic process; upregulation of terrequinone A biosynthetic process
Parent terms: is a regulation of ketone biosynthetic process; is a positive regulation of small molecule metabolic process; is a positive regulation of secondary metabolite biosynthetic process
Regulates: positively regulates terrequinone A biosynthetic process
